Organism: Macaca mulatta
Source: Gene Ontology annotations
Aspect: cellular component
Evidence codes: IBA biological aspect of ancestor

Genes annotated directly (1):
- SEC61G: part of, IBA

GO term: Ssh1 translocon complex
A translocon complex that contains a core heterotrimer of alpha, beta and gamma subunits, and may contain additional proteins (translocon-associated proteins or TRAPs); in budding yeast the core proteins are Ssh1p, Sbh2p, and Sss1p. The Ssh1 translocon complex is involved in the cotranslational pathway of protein transport across the ER membrane, and recognizes proteins bearing strongly hydrophobic signal sequences.
Identifier: GO:0071261
Parent terms: is a translocon complex
